Organism: Homo sapiens
Source: MSigDB 2026.2.Hs, Human Phenotype Ontology

Members (7):
- AIP (AHR interacting HSP90 co-chaperone)
- ANO5 (anoctamin 5)
- GPR101 (G protein-coupled receptor 101)
- LRP5 (LDL receptor related protein 5)
- LRP6 (LDL receptor related protein 6)
- SH3BP2 (SH3 domain binding protein 2)
- SNIP1 (Smad nuclear interacting protein 1)

Gene list: HP_BROAD_JAW
Broad jaw. Bigonial distance (lower facial width) more than 2 SD above the mean (objective); or an apparently increased width of the lower jaw (mandible) when viewed from the front (subjective). [https://orcid.org/0000-0002-0736-9199, PMID:19125436]
Exact source: HP:0012802
